Organism: Saccharomyces cerevisiae S288C
Source: Alliance of Genome Resources disease annotations
Evidence codes: IEA electronic annotation; IMP mutant phenotype; ISS sequence or structural similarity

Associated genes (3):
- ACT1 (actin): marker via orthology, IEA based on ACTL7A (Hsa)
- CYC8 (transcription regulator CYC8): implicated via orthology, IEA based on KDM6A (Hsa)
- HSH155 (U2 snRNP complex subunit HSH155): implicated, IMP PMID:32320410; ISS based on SF3B1 (Hsa) PMID:32320410

Disease: bladder urothelial carcinoma
A bladder carcinoma that has material basis in transitional cells located in the lining of the bladder.
Identifier: DOID:4006
Parent terms: is a transitional cell carcinoma; is a bladder carcinoma
